Organism: Homo sapiens
Source: Harmonizome dataset GeneRIF Biological Term Annotations
Set type: biological term
Association: gene-biological term associations from literature-supported statements describing functions of genes
Measurement: association by literature curation

Genes (12):
- CXCL8 (C-X-C motif chemokine ligand 8)
- LYN (LYN proto-oncogene, Src family tyrosine kinase)
- EGR1 (early growth response 1)
- CDKN2B (cyclin dependent kinase inhibitor 2B)
- BCR (BCR activator of RhoGEF and GTPase)
- MCL1 (MCL1 apoptosis regulator, BCL2 family member)
- KIT (KIT proto-oncogene, receptor tyrosine kinase)
- PLAU (plasminogen activator, urokinase)
- MAPK1 (mitogen-activated protein kinase 1)
- BCL2L1 (BCL2 like 1)
- PRTN3 (proteinase 3)
- ABL1 (ABL proto-oncogene 1, non-receptor tyrosine kinase)

Gene list: sti571
